P38B
Homo sapiens, Harmonizome dataset Kinase Library Serine Threonine Kinome Atlas

mitogen-activated protein kinase 11. This gene encodes a member of a family of protein kinases that are involved in the integration of biochemical signals for a wide variety of cellular processes, including cell proliferation, differentiation, transcriptional regulation, and development. The encoded protein can be activated by proinflammatory cytokines and environmental stresses through phosphorylation by mitogen activated protein kinase kinases (MKKs). Alternative splicing results in multiple transcript variants. [provided by RefSeq, Mar 2014] (NCBI Entrez Gene Database, 5600)

Set type: kinase
Association: substrate-kinase associations from high-thorughput phosphoproteomics data
Measurement: protein phosphorylation by PSPA

Genes (100):
IL2RB, SOX15, HUWE1, MYRF, SYDE1, CHAMP1, POLA1, ZBTB4, AKT1S1, BBC3, FOXL2, IRAK1, SYNPO2L, MICALL1, ANKRD11, CIC, EPS8, RGL3, ARHGEF17, KDM6B, MED13, TTN, IL17RC, PPP1R18, EIF2AK4,
TANC1, ZNF444, PDCD6IP, DMAC1, ADRB1, DUSP8, RBL1, RBL2, SEMA4C, CC2D1A, PRRC2A, STAC2, STRN4, GPHN, TFPT, INO80B, MAZ, COL1A1, FLJ22184, PHLDB1, ARHGAP17, PIM2, ZNF687, TXNRD3, BTBD1,
RAD9A, MAP7, SAMD1, DRD4, ZFPM1, PCNX3, ESYT3, TRAPPC12, SRCAP, MAP3K11, AHDC1, ZNF276, DOCK5, AFF2, PTPN11, COL14A1, CDC42EP4, SRCIN1, NOTCH3, C8orf33, SOS1, BCL2L11, BCL2L12, SCRIB, GTSE1,
ACVR2A, DYRK2, SNAI1, PPP4R2, DEAF1, MAST3, ARID5A, CENPV, WIZ, MTCL1, RAPH1, MSL1, ZFP36, DMWD, BAG3, PIP4P1, MMP1, UBAP2L, TNRC18, DAZAP1, PIK3R2, FOXO3, TTC31, PPP1R37, MPG
